# positive regulation of telomerase activity

Organism: Homo sapiens
Source: Harmonizome dataset GO Biological Process Annotations 2015
Set type: biological process

Any process that activates or increases the frequency, rate or extent of telomerase activity, the catalysis of the reaction: deoxynucleoside triphosphate + DNA(n) = diphosphate + DNA(n+1). (Gene Ontology, GO_0051973)

Genes (7):
WRAP53, ACD, GRHL2, GREM1, PARM1, POT1, KLF4

Link: http://amigo.geneontology.org/amigo/term/GO:0051973
